Organism: Xenopus tropicalis
Source: Alliance of Genome Resources disease annotations
Evidence codes: IEA electronic annotation

Associated genes (1):
- gldc: implicated via orthology, IEA based on GLDC (Hsa)

Disease: glycine encephalopathy 1
A glycine encephalopathy that has material basis in homozygous or compound heterozygous mutation in the GLDC gene, a member of the mitochondrial glycine cleavage system that encodes the P protein, on chromosome 9p24.
Identifier: DOID:0070616
Synonyms: GCE1
Parent terms: is a glycine encephalopathy
